HeadandNeck_Cromer04_14genes
Homo sapiens, GeneSigDB

Table 5 Genes increased in metastatic (M) tumours

Tissue: Head and Neck Cancer
Study organism: Human
Platform: affy_HG-U95A
Source paper: PMID 14676830, Table51

Genes (14):
REEP5 EID1 CNN3 FERMT2 SLC2A3 SH3BGRL PPID CD46 BEX4 MAGED1 ARHGDIB SMC1A CXCR4 ZHX3
